Organism: Xenopus laevis
Source: Gene Ontology annotations
Aspect: molecular function
Evidence codes: IEA electronic annotation

Genes annotated directly (2):
- ambn.S (ameloblastin S homeolog): enables, IEA
- ambn.L (ameloblastin L homeolog): enables, IEA

GO term: structural constituent of tooth enamel
The action of a molecule that contributes to the structural integrity of tooth enamel.
Identifier: GO:0030345
Parent terms: is a extracellular matrix structural constituent conferring compression resistance
